FABP6
Homo sapiens, miEAA, NPInter mature

microRNAs (8):
- hsa-miR-2861
- hsa-miR-3074-3p
- hsa-miR-4292
- hsa-miR-4328
- hsa-miR-541-3p
- hsa-miR-647
- hsa-miR-654-3p
- hsa-miR-92a-2-5p
